# PRR5

Organism: Homo sapiens
Source: miEAA, miRTarBase mature

microRNAs (2):
hsa-miR-92b-3p, hsa-miR-1292-5p
